Organism: Homo sapiens
Source: CellMarker 2.0
Tissue: Spleen
Condition: normal

Marker genes (4):
- MKI67 (marker of proliferation Ki-67): experiment (PMID 31892341)
- CDK1 (cyclin dependent kinase 1): experiment (PMID 31892341)
- H2AZ1 (H2A.Z variant histone 1): reported as H2AFZ; experiment (PMID 31892341)
- TUBB (tubulin beta class I): experiment (PMID 31892341)

Cell type: Dividing cell, Spleen
Papers: scRNA-seq assessment of the human lung, spleen, and esophagus tissue stability after cold preservation. Genome biology 2020 (PMID 31892341)
